Organism: Homo sapiens
Source: Enrichr library Rummagene signatures
Set type: gene sets mined from supplementary tables of open-access papers
Resource: https://rummagene.com/

Labelled up (10):
- ACTC1 (actin alpha cardiac muscle 1)
- ANK2 (ankyrin 2)
- CACNA1C (calcium voltage-gated channel subunit alpha1 C)
- CACNA1G (calcium voltage-gated channel subunit alpha1 G)
- CACNA2D1 (calcium voltage-gated channel auxiliary subunit alpha2delta 1)
- DES (desmin)
- GJA5 (gap junction protein alpha 5)
- KCNA5 (potassium voltage-gated channel subfamily A member 5)
- MYL6 (myosin light chain 6)
- SCN3B (sodium voltage-gated channel beta subunit 3)

Set: PMC6592905-41598 2019 45047 MOESM4 ESM.xlsx-HeatMap - D9 3D Vs 2D - up-Unnamed 2
Study: PMC6592905
